Organism: Homo sapiens
Source: Enrichr library Rummagene transcription factors
Set type: gene sets mined from supplementary tables of open-access papers
Resource: https://rummagene.com/

Genes (18):
CHD1, H2AZ1, NUCKS1, CHD2, REL, CEBPB, JUN, STAT1, STAT3, FOS, EGR1, NFE2L2, JUND, ETS2, SPI1, ELF1, MEF2C, IRF1

Set: PMC9748417-DataSheet1.pdf-13-FOS FOS
Study: PMC9748417
